Organism: Homo sapiens
Source: DisGeNET, all sources
Class: Finding

Score 0.1 to 0.3 (18):
- ASNS (asparagine synthetase (glutamine-hydrolyzing))
- GLRA1 (glycine receptor alpha 1)
- GLRB (glycine receptor beta)
- GM2A (ganglioside GM2 activator)
- HEXA (hexosaminidase subunit alpha)
- SCN8A (sodium voltage-gated channel alpha subunit 8)
- SLC6A9 (solute carrier family 6 member 9)
- SLC6A5 (solute carrier family 6 member 5)
- PLAA (phospholipase A2 activating protein)
- GPHN (gephyrin)
- MTHFS (methenyltetrahydrofolate synthetase)
- TRAK1 (trafficking kinesin protein 1)
- ARHGEF9 (Cdc42 guanine nucleotide exchange factor 9)
- FLRT1 (fibronectin leucine rich transmembrane protein 1)
- KLC2 (kinesin light chain 2)
- UBA5 (ubiquitin like modifier activating enzyme 5)
- UNC80 (unc-80 subunit of NALCN channel complex)
- NPHP3-ACAD11 (NPHP3-ACAD11 readthrough (NMD candidate))

Disease: Exaggerated startle response
UMLS: C1740801
